Organism: Canis lupus familiaris
Source: Gene Ontology annotations
Aspect: biological process
Evidence codes: ISS sequence or structural similarity

Genes annotated directly (1):
- EPM2A (EPM2A glucan phosphatase, laforin): involved in, ISS

Further genes annotated to more specific terms (49):
BPNT1, BPNT2, EPHX2, FIG4, IMPA1, IMPA2, INPP1, INPP5A, INPP5B, INPP5D, INPP5E, INPP5F, INPP5J, INPP5K, INPPL1, LOC487974, MTM1, MTMR1, MTMR10, MTMR11, MTMR12, MTMR2, MTMR3, MTMR4, MTMR6,
MTMR7, MTMR9, OCRL, PIP4P1, PIP4P2, PLPP1, PLPP2, PLPP3, PLPP4, PLPP5, PLPP6, PLPPR1, PLPPR2, PLPPR3, PLPPR4, PLPPR5, PPP1CA, PTEN, PTPN22, SACM1L, SGPP1, SGPP2, SYNJ1, SYNJ2

GO term: dephosphorylation
The process of removing one or more phosphoric (ester or anhydride) residues from a molecule.
Identifier: GO:0016311
Parent terms: is a phosphate-containing compound metabolic process
Child terms with annotated genes: protein dephosphorylation (2); phosphoanandamide dephosphorylation (1); phospholipid dephosphorylation (47)
